Phenotype: chemical compound accumulation: increased (glycerophosphocholine)
Species: Candida albicans SC5314
Database: Candida Genome Database phenotype annotations
Parent terms: is a chemical compound accumulation: increased

Genes whose perturbation gives this phenotype (1):
- GDE1 (glycerophosphocholine phosphodiesterase): null, homozygous diploid, classical genetics PMID:24114876
